Organism: Homo sapiens
Source: miEAA, miRPathDB GO Molecular function mature

microRNAs (7):
- hsa-miR-148a-3p
- hsa-miR-107
- hsa-miR-99a-5p
- hsa-miR-31-3p
- hsa-miR-152-3p
- hsa-miR-103a-3p
- hsa-let-7b-5p

microRNA set: endoribonuclease activity producing 5'-phosphomonoesters
